Organism: Mus musculus
Source: miEAA, GO Annotations indirect mature

microRNAs (15):
mmu-miR-133a-5p, mmu-miR-139-5p, mmu-miR-141-3p, mmu-miR-146a-3p, mmu-miR-146a-5p, mmu-miR-146b-5p, mmu-miR-15a-5p, mmu-miR-1948-3p, mmu-miR-297a-5p, mmu-miR-34a-3p, mmu-miR-34a-5p, mmu-miR-34b-5p, mmu-miR-34c-5p, mmu-miR-380-3p, mmu-miR-590-3p

microRNA set: endocardium development (GO:0003157)
